# Skeletal System Development (GO:0001501)

Organism: Homo sapiens
Source: Enrichr library GO Biological Process 2026
Set type: genes annotated to a Gene Ontology biological process
Resource: http://www.geneontology.org/

Genes (169):
VKORC1, CTDSPL2, DLX4, MATN3, WNT11, BMP2, SPEF2, DDRGK1, PAX1, PKD1, NPR3, GDF10, MMP14, IHH, ANKRD11, COL1A2, NFATC2, XYLT1, ANKH, CNMD, PRELP, SULF2, HYAL1, CD44, GDF2,
PCSK5, IGF1, NOG, DYM, TGFB2, COL10A1, FGF8, RPL13, TRIP11, ACAN, TGFBR1, HOXD3, CHRD, FBN1, WNT5A, CHI3L1, COL1A1, COL9A2, MMP16, EVC, UFD1, FGFR3, GJA1, FGFR1, BMP6,
CREB3L2, TRAPPC2, PTHLH, ITGB8, COL11A2, SHOX, HYAL2, RFLNA, DLX3, TEAD4, GPR161, CLEC3A, DEAF1, NKX3-2, GLI2, RAB33B, SOX9, UCMA, SULF1, HAPLN2, GDF11, SLC10A7, COL2A1, SOX6, DLX1,
TBX3, SHOX2, SOX5, IL17F, ADAMTS4, DLX6, PAPSS1, FRZB, LECT2, HAPLN4, PKDCC, BMP1, PHEX, BMP7, WWOX, COL18A1, HYAL3, STC1, PTH1R, NCAN, MYOC, OPTC, NOTUM, COL5A3, COL3A1,
GHRL, BMP3, COL11A1, BMP5, INHA, EXTL1, CMKLR1, COMP, MEPE, COL28A1, SH3PXD2B, OGN, DLX5, ATP7A, COL19A1, DLX2, PTH, ZBTB16, BGLAP, P3H1, HHIP, ETS2, ALX4, GNAS, HOXD13,
TFAP2A, PPIB, TRPS1, AHSG, BPNT2, PRDX1, EIF2AK3, PITX1, KIAA1217, ARSL, AKAP13, HAPLN3, ALPL, BMP8B, ADGRG6, WNT1, BCAN, RFLNB, COL5A1, FGFR2, PTGER4, SPP2, DLL3, TGM2, RBP4,
HOXA11, PLS3, COL27A1, TNFRSF11B, CDH11, CHD7, GDF3, TBX4, HAPLN1, TLL1, VCAN, HOXA13, TCOF1, SNORC, LAMA5, EN1, HES5, EPYC, RPS6KA3
